# Carnitine palmitoyl transferase II deficiency, neonatal form

Organism: Homo sapiens
Source: Orphanet rare diseases and associated genes

The neonatal form of carnitine palmitoyltransferase II (CPT II) deficiency, an inherited disorder that affects mitochondrial oxidation of long chain fatty acids (LCFA), is the lethal form of the disease which presents with multisystem failure.

Associated genes (1):
- CPT2 (carnitine palmitoyltransferase 2): disease-causing germline mutation(s)

Identifier: ORPHA:228308
Parent terms: is a Carnitine palmitoyltransferase II deficiency
